Organism: Mus musculus
Source: miEAA, miRWalk Pathways mature

microRNAs (4):
mmu-miR-101a-3p mmu-miR-9-5p mmu-let-7b-5p mmu-miR-199a-3p

microRNA set: WP318 Eicosanoid Synthesis
